Organism: Drosophila melanogaster
Source: FlyBase gene groups

Members (17):
ATPsynB, ATPsynC, ATPsynCF6, ATPsynCF6L, ATPsynD, ATPsynE, ATPsynF, ATPsynG, ATPsynGL, ATPsynO, CG15458, CG15459, CG17300, knon, mt:ATPase6, mt:ATPase8, Neb-cGP

Gene group: Mitochondrial complex v - f0 subunits (MCV-F0)
Identifier: FBgg0000489
Parent terms: subgroup of Mitochondrial complex v subunits (MCV)
